Isc System iModulon
Escherichia coli K-12 MG1655, iModulonDB, dataset precise1k

Regulator: ryhB or IscR
Function: Iron-sulfur cluster biogenesis and insertion
Category: Uncharacterized
Overlap with the known regulon: precision 73%, recall 13%
Method: independent component analysis of an RNA expression compendium
Expression variance explained: 0.18%

Member genes:
- sseB (b2522): protein SseB [Function unknown]
- pepB (b2523): aminopeptidase B [Amino acid transport and metabolism]
- iscX (b2524): accessory iron-sulfur cluster assembly protein IscX [Function unknown]
- fdx (b2525): reduced ferredoxin [Energy production and conversion]
- hscA (b2526): iron-sulfur cluster biosynthesis chaperone HscA [Post-translational modification, protein turnover,and chaperones]
- hscB (b2527): co-chaperone for [Fe-S] cluster biosynthesis [Post-translational modification, protein turnover,and chaperones]
- iscA (b2528): iron-sulfur cluster insertion protein IscA [Function unknown]
- iscU (b2529): scaffold protein for iron-sulfur cluster assembly [Energy production and conversion]
- iscS (b2530): cysteine desulfurase [Amino acid transport and metabolism]
- iscR (b2531): DNA-binding transcriptional dual regulator IscR [Transcription]
- nfuA (b3414): iron-sulfur cluster carrier protein NfuA [Post-translational modification, protein turnover,and chaperones]
